Gene set: vps13a
Organism: Homo sapiens
Source: Harmonizome dataset GeneRIF Biological Term Annotations
Set type: biological term
Association: gene-biological term associations from literature-supported statements describing functions of genes
Measurement: association by literature curation
vacuolar protein sorting 13 homolog A (S. cerevisiae). The protein encoded by this gene may control steps in the cycling of proteins through the trans-Golgi network to endosomes, lysosomes and the plasma membrane. Mutations in this gene cause the autosomal recessive disorder, chorea-acanthocytosis. Alternative splicing of this gene results in multiple transcript variants. [provided by RefSeq, Jul 2008] (NCBI Entrez Gene Database, 23230)

Genes (2):
VPS13A VPS35
